PMC7657662 F5
Homo sapiens, Enrichr library PFOCR Pathways 2023

Study: PMC7657662
Set type: genes read from a pathway figure of a published paper
Resource: https://pfocr.wikipathways.org/

Genes (29):
- CMC1 (C-X9-C motif containing 1)
- COA1 (cytochrome c oxidase assembly factor 1)
- COA3 (cytochrome c oxidase assembly factor 3)
- COA6 (cytochrome c oxidase assembly factor 6)
- COX10 (cytochrome c oxidase assembly factor heme A:farnesyltransferase COX10)
- COX11 (cytochrome c oxidase copper chaperone COX11)
- COX14 (cytochrome c oxidase assembly factor COX14)
- COX15 (cytochrome c oxidase assembly factor COX15)
- COX16 (cytochrome c oxidase assembly factor COX16)
- COX17 (cytochrome c oxidase copper chaperone COX17)
- COX18 (cytochrome c oxidase assembly factor COX18)
- COX20 (cytochrome c oxidase assembly factor COX20)
- COX5A (cytochrome c oxidase subunit 5A)
- COX5B (cytochrome c oxidase subunit 5B)
- COX6C (cytochrome c oxidase subunit 6C)
- COX6C2
- COX7B (cytochrome c oxidase subunit 7B)
- COX7C (cytochrome c oxidase subunit 7C)
- COX8A (cytochrome c oxidase subunit 8A)
- COXFA4 (cytochrome c oxidase associated subunit FA4)
- HIGD1A (HIG1 hypoxia inducible domain family member 1A)
- HIGD2A (HIG1 hypoxia inducible domain family member 2A)
- PET100 (PET100 cytochrome c oxidase chaperone)
- PET117 (PET117 cytochrome c oxidase chaperone)
- SCO1 (synthesis of cytochrome C oxidase 1)
- SCO2 (synthesis of cytochrome C oxidase 2)
- SURF1 (SURF1 cytochrome c oxidase assembly factor)
- TACO1 (translational activator of cytochrome c oxidase I)
- TMEM177 (transmembrane protein 177)
